Plasmacytoid dendritic cell(pDC), Periodontium
Homo sapiens, CellMarker 2.0

Cell Ontology: CL:0000784
Papers: Single-cell RNA landscape of the osteoimmunology microenvironment in periodontitis. Theranostics 2022 (PMID 35154475)
Tissue: Periodontium
Condition: normal

Marker genes (1):
- JCHAIN (joining chain of multimeric IgA and IgM): experiment (PMID 35154475)
